increased duodenum adenocarcinoma incidence
Mus musculus, Mouse Genome Informatics, Mammalian Phenotype annotations of single-gene genotypes

higher than normal incidence of a malignant neoplasm of epithelial cells in the duodenum

Identifier: MP:0009311
Parent terms: is a increased small intestine adenocarcinoma incidence

Genes whose perturbation gives this phenotype (1):
- Htatip2 (HIV-1 Tat interactive protein 2): Htatip2<tm1Hx>/Htatip2<tm1Hx> PMID:14695192
